# Zika fever

Organism: Homo sapiens
Source: Rat Genome Database disease ontology annotations
Evidence codes: EXP inferred from experiment; IMP mutant phenotype; ISO sequence orthology

A viral infectious disease that has material basis in Zika virus (Orthoflavivirus zikaense), which is transmitted by Aedes aegypti mosquitoes and targets neural progenitor cells and neuronal cells in all stages of maturity and has symptom fever, has symptom rash, has symptom headaches and has symptom joint pain.

Genes annotated directly (9):
- ATF4 (activating transcription factor 4): ISO PMID:30241539
- ATG16L1 (autophagy related 16 like 1): EXP from CTD PMID:28694387
- DDIT3 (DNA damage inducible transcript 3): ISO PMID:30241539
- EDEM1 (ER degradation enhancing alpha-mannosidase like protein 1): ISO PMID:30241539
- ERN1 (endoplasmic reticulum to nucleus signaling 1): ISO PMID:30241539
- HSPA5 (heat shock protein family A (Hsp70) member 5): ISO PMID:30241539
- PPP1R15A (protein phosphatase 1 regulatory subunit 15A): ISO PMID:30241539
- STAT2 (signal transducer and activator of transcription 2): susceptibility, IMP PMID:29746837; ISO PMID:28278235
- XBP1 (X-box binding protein 1): ISO PMID:30241539

Identifier: DOID:0060478
Synonyms: Zika virus disease; Zika virus infection
Parent terms: is a Flavivirus Infections; is a Arbovirus Infections
